regulation of chondrocyte development
Mus musculus, Gene Ontology annotations

Any process that modulates the rate, frequency, or extent of the process whose specific outcome is the progression of a chondrocyte over time, from its commitment to its mature state. Chondrocyte development does not include the steps involved in committing a chondroblast to a chondrocyte fate.

Identifier: GO:0061181
Parent terms: is a regulation of chondrocyte differentiation; is a regulation of cell development
Regulates: regulates chondrocyte development
Child terms with annotated genes: negative regulation of chondrocyte development (3); positive regulation of chondrocyte development (1); regulation of chondrocyte hypertrophy (1)
Aspect: biological process
Evidence codes: IEA electronic annotation; IMP mutant phenotype

Genes annotated directly (3):
- Axin2 (axin 2): acts upstream of or within, IMP PMID:19623616
- Rflna (refilin A): involved in, IEA
- Rflnb (refilin B): involved in, IEA

Further genes annotated to more specific terms (2):
Pthlh, Smad7
